Gene list: GTF2F1
Species: Homo sapiens
Database: Enrichr library Enrichr Submissions TF-Gene Coocurrence
Set type: genes that most often occur with a transcription factor in gene lists submitted by users
Resource: http://amp.pharm.mssm.edu/Enrichr

Genes (299):
SRRM1, RPL12, PSMC2, PA2G4, SLC3A2, FANCA, DDOST, LDHA, EZR, CFL1, HNRNPK, TPR, RRBP1, PCNA, EIF4A3, STAT3, POLR2E, RALY, CHAF1A, KPNA2, NOP58, HOOK1, HNRNPU, HNRNPC, DEK,
PSMC4, SERBP1, EIF1, SRSF7, STMN1, KHDRBS1, MCM7, PDAP1, GAPDH, DDX5, VCP, HNRNPF, TFRC, HNRNPH1, H2AX, HDGFL2, CDKN1A, YBX1, NAPSA, SARS1, ACTG1, RPS15, GARS1, NASP, BCLAF1,
CALR, SRSF2, PSMB5, RPL13, MAP4K4, ATP5F1D, RNPS1, PRNP, HSP90AB1, ANXA2, HNRNPA1, MAP2K2, PCBP1, LASP1, TCP1, HNRNPL, MKI67, DYNC1H1, EDF1, HSPA5, YWHAB, CCT7, TUBB4B, CCDC86, SSRP1,
PHB2, TRAF3, HNRNPM, PDPK1, GSTP1, NOLC1, YWHAE, DHX15, RPS6, RPS3, RPL10A, NUCLEOLIN, PFN1, EGR1, FSCN1, MCM2, HSP90AA1, HSPD1, TAGLN2, RPLP2, ACTN1, MIF, HSPA8, CSTB, GNL3,
RPL8, PSMD3, EIF5A, LGALS1, RPS19, TOP1, DDX21, DDX3X, HOOK2, LMNB1, HSP90B1, TUBB, P4HB, MYH9, RPS8, SMARCA4, APEX1, TMPO, ACTB, FLNB, ZYX, PSMD4, HSPA4, STIP1, FTH1,
AURKB, ABCF1, MARCKS, NOP2, PABPC1, NPM1, LARP1, UBXN1, RPL4, HSPH1, LMNA, PRRC2A, SRM, EIF3B, CANX, UBC, SRRT, RPS5, AARS1, PSMB3, ILF3, PITRM1, HSPA9, NCOA3, RPL23,
RPL35, POLR1B, EEF2, TRIM28, MCM6, BHLHE40, EIF3A, PRRC2C, ADRM1, MARCKSL1, C1QBP, PKN1, ACTN4, PSMD14, RPL28, HUWE1, DDX39A, HNRNPA2B1, RPLP0, EIF4A1, CHD4, SRSF3, TCOF1, LRIG1, SNRNP70,
PTMA, RAN, CDC37, RPL3, POLR2A, EIF6, FTSJ3, PPP2R1A, PSMA7, MRPL41, TPI1, IMPDH2, MRPS7, MATR3, PSMB4, FUS, SAFB, ACIN1, SFPQ, EPRS1, JUN, EIF4EBP1, ALDOA, BRD2, PRMT1,
SH3GL1, EIF3D, RPS14, FLNA, RANGAP1, SLC25A5, MYBBP1A, MLF2, ENO1, RPS11, KHSRP, RPS9, PLEC, BSG, SRRM2, ARHGDIA, HSPB1, DNPEP, HNRNPD, RSL1D1, HMGA1, RPL18, RANBP1, MDH2, MYC,
U2AF2, EEF1D, NUDC, NOP56, PML, JPT1, JUNB, FASN, NAP1L1, PKM, RPL13A, SPTBN1, PRKCSH, YWHAZ, HNRNPAB, AHNAK, HMGB2, EIF4B, DHX9, PNN, NONO, TOP2A, FBL, SRSF1, CCT3,
GPI, PSMA5, RPS20, SLC2A1, POLR1G, SF3B2, PSMC5, YBX3, DNMT1, THRAP3, CCT2, SF3B1, PPIA, CEBPB, DDR2, EEF1A1, TUBA1B, RPL19, NCOR2, PSMC3, RPS2, HDGF, RPL14, SQSTM1, FARSA,
RUVBL2, RTN4, UBTF, EIF3G, UBA1, RACK1, SET, CTDSP2, PXDN, VIM, SRCAP, JUND, DDX54, RBM14, ITM2C, PTBP1, MCM3, EIF5B, NDRG1, RANBP2, EIF4G1, MRPS12, EIF2S2, NHP2
